Organism: Rattus norvegicus
Source: Reactome, Enrichment Map gene sets
Note: members projected from human orthologs

Genes (36):
H2ac18 Runx1 H2bc27 Sin3b H4c1 Cbfb H2bc12 H2ac10 H2bc1 Hist1h2bq H2ax Hist1h2bc Zfpm1 Hdac1 Rbbp5 Prmt1 Ep300 Setd1a Gata1 H3c15 ENSRNOG00000066901 Setd1b H2az2 Wdr5 Kmt2b
Ash2l Kmt2c H2aj H2ab2 Kat2b Kmt2a Sin3a ENSRNOG00000062927 H3f3b Hist1h2bo H2ac4

Pathway: RUNX1 regulates genes involved in megakaryocyte differentiation and platelet function
Identifier: R-RNO-8936459.1
